GAD Gene-Disease Associations
Organism: Homo sapiens
Source: Harmonizome
Gene-disease associations curated from genetic association studies

hiv infections; lipodystrophy; [x]human immunodeficiency virus disease: HLA-A, HLA-B, HLA-C, HLA-DPB1, HLA-DQB1, HLA-DRB1
  disease cluster belonging to disease group infection (Genetic Association Database)
abnormalities, multiple; congenital heart defects; craniofacial abnormalities; ectodermal dysplasia; heart defects, congenital; noonan syndrome; syndrome; turner's phenotype, karyotype normal: BRAF, PTPN11, SOS1
  disease cluster belonging to disease group developmental (Genetic Association Database)
obesity; prostate cancer: ADIPOQ, FTO
  disease cluster belonging to disease group cancer (Genetic Association Database)
body weight; obesity; osteoarthritis, knee; overweight: LEP
  disease cluster belonging to disease group metabolic (Genetic Association Database)
dystonia, early onset primary: TOR1A
  disease cluster belonging to disease group neurological (Genetic Association Database)
crohn disease; crohn's disease; postoperative complications; recurrence: NOD2
  disease cluster belonging to disease group immune (Genetic Association Database)
birth weight; hemorrhage; pregnancy complications, cardiovascular; venous thrombosis: ABO, F5
  disease cluster belonging to disease group cardiovascular (Genetic Association Database)
diarrhea; neoplasms: UGT1A1
  disease cluster belonging to disease group cancer (Genetic Association Database)
myocardial ischemia; thrombosis: F3
  disease cluster belonging to disease group cardiovascular (Genetic Association Database)
hyperoxaluria, primary: GRHPR
activated k-ras gene: KRAS
  disease cluster belonging to disease group other (Genetic Association Database)
21-hydroxylase deficiency: CYP21A1P, CYP21A2
critical illness; respiratory distress syndrome, adult; wounds and injuries: MYLK
  disease cluster belonging to disease group unknown (Genetic Association Database)
chronic kidney insufficiency; gout; kidney calculi; renal insufficiency, chronic: UMOD
  disease cluster belonging to disease group unknown (Genetic Association Database)
alcohol use: SLC6A4
  disease cluster belonging to disease group chemdependency (Genetic Association Database)
arthritis, juvenile rheumatoid; arthritis, rheumatoid; autoimmune diseases: FCRL3, PTPN22
  disease cluster belonging to disease group immune (Genetic Association Database)
arthritis, rheumatoid; chronic ulcerative colitis; colitis, ulcerative; rheumatoid arthritis: HLA-B, HLA-DRB1
  disease cluster belonging to disease group immune (Genetic Association Database)
lung diseases, obstructive; scleroderma, systemic; systemic scleroderma: IL1A, IL1B, IL1R1, IL1RN
  disease cluster belonging to disease group unknown (Genetic Association Database)
early cognitive decline: PRNP
  disease cluster belonging to disease group aging (Genetic Association Database)
hypertension and obesity: GNB3
  disease cluster belonging to disease group cardiovascular (Genetic Association Database)
autoimmune diseases; diabetes, gestational; gestational diabetes mellitus: MICA
  disease cluster belonging to disease group immune (Genetic Association Database)
renal transplant survival: CCR5
  disease cluster belonging to disease group renal (Genetic Association Database)
acquired immunodeficiency syndrome; aids-related opportunistic infections; cytomegalovirus retinitis: IL10, IL10RA
  disease cluster belonging to disease group infection (Genetic Association Database)
meckel-gruber syndrome; abnormalities, multiple; congenital abnormalities; polydactyly; syndrome: MKS1
  disease cluster belonging to disease group unknown (Genetic Association Database)
chronic renal failure; hypertension; kidney failure, chronic; polycystic kidney, autosomal dominant: ACE
  disease cluster belonging to disease group renal (Genetic Association Database)
bone diseases, developmental; osteoarthritis, hip: ESR1, VDR
  disease cluster belonging to disease group metabolic (Genetic Association Database)
atherosclerosis; carotid artery diseases: ALOX15, CFH, CRP, PON1, PON2
  disease cluster belonging to disease group cardiovascular (Genetic Association Database)
arthritis, psoriatic; crohn disease;: IL23R
  disease cluster belonging to disease group immune (Genetic Association Database)
flushing; hypersensitivity: ADH1B, ALDH2
  disease cluster belonging to disease group unknown (Genetic Association Database)
diabetes, type 1; graves' disease: CTLA4, HLA-DRB1, PTPRC
  disease cluster belonging to disease group immune (Genetic Association Database)
